St8sia4
Mus musculus, miEAA, miRTarBase mature

microRNAs (3):
mmu-miR-181a-5p, mmu-miR-26a-5p, mmu-miR-30e-5p
